# developmental and epileptic encephalopathy 30

Organism: Rattus norvegicus
Source: Rat Genome Database disease ontology annotations
Evidence codes: ISO sequence orthology

A developmental and epileptic encephalopathy characterized by onset in the first few months of life of refractory seizures andseverely impaired or absent developmental progress that has material basis in heterozygous mutation in the SIK1 gene on chromosome 21q22.

Genes annotated directly (2):
- Scn2a (sodium voltage-gated channel alpha subunit 2): ISO from ClinVar PMID:23935176
- Sik1 (salt-inducible kinase 1): ISO from OMIM; ISO from ClinVar PMID:16199547

Identifier: DOID:0080465
Synonyms: DEE30; early infantile epileptic encephalopathy 30; EIEE30
Parent terms: is a early infantile epileptic encephalopathy; is a autosomal dominant disease; is a developmental and epileptic encephalopathy
